neuronal cell body membrane
Drosophila melanogaster, Gene Ontology annotations

The plasma membrane of a neuron cell body - excludes the plasma membrane of cell projections such as axons and dendrites.

Identifier: GO:0032809
Synonyms: neuron cell body membrane; neuronal cell soma membrane
Parent terms: is a cell body membrane; part of neuronal cell body
Aspect: cellular component
Evidence codes: IBA biological aspect of ancestor; IDA direct assay

Genes annotated directly (5):
- bero (belly roll): located in, IDA PMID:37309249
- DAT (Dopamine transporter): is active in, IBA
- Rdl (Resistant to dieldrin): located in, IDA PMID:29174887
- Shaw (Shaker cognate w): is active in, IBA
- Shawl (Shaw-like): is active in, IBA
